Set: Heart Failure, Congestive
Species: Homo sapiens
Database: Harmonizome dataset HuGE Navigator Gene-Phenotype Associations
Set type: phenotype
Association: gene-phenotype associations by automated GWAS curation
Measurement: genetic association by text-mining

Genes (28):
ACE, ADRA2C, ADRB1, ADRB2, ADRB3, AGT, AGTR1, AMPD1, CYP11B2, CYP2D6, EDN1, EDNRA, HFE, HLA-A, HLA-B, HLA-DRB1, IL10, LMNA, MMP3, MMP9, MYH6, NOS3, SCNN1B, SLC6A4, TGFB1,
UGT1A1, UGT2B7, VEGFA
